SIPA1L2 (Homo sapiens): relations recorded in curated interaction databases

SIPA1L2 interacts with ACTB (BioGRID) [PMID 34079125]; ACTR3 (BioGRID) [PMID 34079125]; AFDN (BioGRID) [PMID 34079125]; AMOT (BioGRID) [PMID 34079125]; ANAPC2 (BioGRID) [PMID 34079125]; ANKFY1 (BioGRID) [PMID 34079125]; AP3M1 (IntAct/BioGRID) [PMID 25416956, 32296183]; APOBEC3D (IntAct/BioGRID) [PMID 28514442, 33961781]; B2M (IntAct) [PMID 28169297]; BICD1 (BioGRID) [PMID 28718761]; BORCS6 (BioGRID) [PMID 34079125]; C6orf141 (IntAct/BioGRID) [PMID 28514442, 33961781]; CCNF (BioGRID) [PMID 36114006]; CCZ1 (BioGRID) [PMID 33961781]; CCZ1B (BioGRID) [PMID 33961781]; CDK5RAP2 (IntAct) [PMID 35709258]; CELA1 (IntAct/BioGRID) [PMID 28514442, 33961781]; CEP128 (IntAct/BioGRID) [PMID 26638075]; CEP135 (IntAct/BioGRID) [PMID 26638075, 34079125]; CEP250 (BioGRID) [PMID 23443559]; CFAP184 (BioGRID) [PMID 33961781]; CLEC16A (BioGRID) [PMID 36538041]; CTNNB1 (BioGRID) [PMID 34079125]; CUL3 (BioGRID) [PMID 35563538]; DDX6 (IntAct/BioGRID) [PMID 27107012, 29395067, 32296183, 33961781].
SIPA1L2 interacts with DENND6A (BioGRID) [PMID 34079125]; DNAJB13 (BioGRID) [PMID 33957083]; DPPA4 (BioGRID) [PMID 26687479]; DUSP16 (BioGRID) [PMID 33961781]; DYRK1A (BioGRID) [PMID 30773093]; DYRK1B (IntAct/BioGRID) [PMID 23602568, 32707033]; EGLN3 (IntAct/BioGRID) [PMID 26972000]; ESR2 (IntAct/BioGRID) [PMID 21182203, 29509190]; FAM184A (BioGRID) [PMID 33957083]; FBXW11 (BioGRID) [PMID 25515538]; FBXW8 (BioGRID) [PMID 31343991]; FERMT2 (IntAct) [PMID 31413325]; FLOT1 (BioGRID) [PMID 34079125]; GARRE1 (BioGRID) [PMID 29395067]; GFAP (BioGRID) [PMID 34079125]; GJA1 (BioGRID) [PMID 34079125]; GSK3A (BioGRID) [PMID 36779422]; GSK3B (BioGRID) [PMID 36779422]; HOOK1 (BioGRID) [PMID 28718761]; HOOK2 (IntAct) [PMID 34882091]; HSD17B7P2 (BioGRID) [PMID 33961781]; KCNE3 (BioGRID) [PMID 33961781]; KRAS (BioGRID) [PMID 34079125]; KRT18 (BioGRID) [PMID 34079125]; KRT2 (BioGRID) [PMID 33961781].
SIPA1L2 interacts with KRT8 (BioGRID) [PMID 34079125]; LATS1 (IntAct/BioGRID) [PMID 24255178, 34079125]; LATS2 (BioGRID) [PMID 24255178]; LCK (BioGRID) [PMID 34079125]; LZTS1 (BioGRID) [PMID 33961781]; LZTS2 (IntAct/BioGRID) [PMID 26186194, 28514442, 29395067, 33961781]; LZTS3 (BioGRID) [PMID 33961781]; MARS2 (BioGRID) [PMID 33961781]; MAST1 (IntAct/BioGRID) [PMID 32707033]; MIF (BioGRID) [PMID 35271311]; N4BP3 (BioGRID) [PMID 33961781]; NAA40 (BioGRID) [PMID 33916271]; NANOG (BioGRID) [PMID 26687479]; NIN (BioGRID) [PMID 28718761]; NINL (IntAct/BioGRID) [PMID 26638075]; NRSN1 (BioGRID) [PMID 33961781]; NXF2 (IntAct/BioGRID) [PMID 28514442, 33961781]; NXF2B (IntAct/BioGRID) [PMID 28514442, 33961781]; OBSL1 (BioGRID) [PMID 31343991]; OCLN (BioGRID) [PMID 34079125]; ODF2 (IntAct/BioGRID) [PMID 26638075, 35709258]; ORC5 (BioGRID) [PMID 21988832]; PARD3 (BioGRID) [PMID 34079125]; PATL1 (BioGRID) [PMID 29395067]; PCGF1 (BioGRID) [PMID 26687479].
SIPA1L2 interacts with PDLIM7 (BioGRID) [PMID 33961781]; PFN1 (BioGRID) [PMID 34079125]; PKHD1 (BioGRID) [PMID 34079125]; POMGNT2 (BioGRID) [PMID 33961781]; POU5F1 (BioGRID) [PMID 26687479]; PRG2 (IntAct/BioGRID) [PMID 26186194, 28514442, 33961781]; PROZ (IntAct/BioGRID) [PMID 28514442, 33961781]; PTPN18 (BioGRID) [PMID 28675297]; PXN (BioGRID) [PMID 34079125]; RACGAP1 (BioGRID) [PMID 33961781]; RHOB (BioGRID) [PMID 34079125]; RNF20 (BioGRID) [PMID 33961781]; RNF43 (BioGRID) [PMID 34702444]; RPGRIP1L (IntAct/BioGRID) [PMID 26638075]; RPL28 (IntAct/BioGRID) [PMID 28514442]; SAMD4B (BioGRID) [PMID 29395067]; SASS6 (BioGRID) [PMID 34079125]; SF3B2 (IntAct/BioGRID) [PMID 30021884]; SFN (IntAct/BioGRID) [PMID 36931259]; SIPA1 (BioGRID) [PMID 33961781]; SIPA1L1 (BioGRID) [PMID 33961781]; SIPA1L3 (BioGRID) [PMID 33961781]; SNX5 (BioGRID) [PMID 33961781]; SOX2 (BioGRID) [PMID 34732716]; SSX2IP (IntAct/BioGRID) [PMID 26638075].
SIPA1L2 interacts with STIL (BioGRID) [PMID 34079125]; STX7 (BioGRID) [PMID 34079125]; SYNE3 (BioGRID) [PMID 34079125]; TCEANC (IntAct/BioGRID) [PMID 32296183]; TGM2 (BioGRID) [PMID 21988832]; TOMM22 (BioGRID) [PMID 33961781]; TOP3B (BioGRID) [PMID 35748872]; TRIM52 (BioGRID) [PMID 33961781]; TRIM66 (BioGRID) [PMID 31753913]; TRIM67 (BioGRID) [PMID 36215168]; TSPYL1 (IntAct/BioGRID) [PMID 28514442, 33961781]; UBR1 (BioGRID) [PMID 33961781]; UNC119 (BioGRID) [PMID 33961781]; UNC119B (BioGRID) [PMID 33961781]; VASP (BioGRID) [PMID 34079125]; VCL (BioGRID) [PMID 34079125]; VIM (BioGRID) [PMID 34079125]; VIRMA (BioGRID) [PMID 29507755]; YWHAB (IntAct/BioGRID) [PMID 24255178, 28514442, 33961781, 35271311, 36931259]; YWHAE (IntAct/BioGRID) [PMID 35271311, 36931259]; YWHAG (IntAct/BioGRID) [PMID 28514442, 33961781, 35271311, 36931259]; YWHAH (IntAct/BioGRID) [PMID 28514442, 33961781, 35271311, 36931259]; YWHAQ (IntAct/BioGRID) [PMID 28514442, 33961781, 36931259]; YWHAZ (IntAct/BioGRID) [PMID 28514442, 33961781, 35271311, 36931259]; ZYX (BioGRID) [PMID 34079125].